mitochondrial translation
Homo sapiens, Harmonizome dataset GO Biological Process Annotations 2025

The chemical reactions and pathways resulting in the formation of a protein in a mitochondrion. This is a ribosome-mediated process in which the information in messenger RNA (mRNA) is used to specify the sequence of amino acids in the protein; the mitochondrion has its own ribosomes and transfer RNAs, and uses a genetic code that differs from the nuclear code. (Gene Ontology, GO_0032543)

Link: http://amigo.geneontology.org/amigo/term/GO:0032543
Set type: biological process
Association: gene-biological process associations from curated gene annotations
Measurement: association by literature curation

Genes (95):
MTG1, MRPL23, MRPL33, MRPL4, MRPL47, MRPS7, MRPL44, MRPS11, MRPL41, MRPS30, MRPL16, MRPL45, RARS2, GFM1, MRPL54, MRPL36, MRPL43, MRPL46, MRPS33, MRPS18B, MTIF2, MRPS23, MRPS6, QRSL1, FASTKD2,
MRPL9, GATB, MRPS17, MRPL11, MRPL24, TSFM, MRPL49, MTRF1, AURKAIP1, MRPL3, MRPL50, CHCHD1, MRPL42, MRPL57, GFM2, MRPL14, MRPL53, MRPL12, MRPS24, MRPL35, MRPL21, HARS1, MRPL39, MRPL40, MRPL32,
MRPL51, MRPL38, MRPS21, MRPS34, MRPL20, MRPS9, MRPS2, MRPL15, MRPS35, DLGAP3, MRPL58, OXA1L, TUFM, MRPS18C, IARS2, MRPS27, MRPS15, MRPL48, MRPS31, MRPL1, MRPS18A, MRPS25, MRPL30, EARS2, MRPL34,
MRPL10, MRPS16, MRPL52, PTCD3, MRPS10, MRPL17, MRPS5, MRPL37, MTIF3, MRPL18, MRPS22, MRPL19, MRPS26, MTRF1L, GADD45GIP1, MRPL55, MRPS14, LARS2, GATC, MRPL13
